Phenotype: lateral transverse muscle
Species: Drosophila melanogaster
Database: FlyBase phenotype annotations (phenotypic class, or the anatomical structure affected)
Description: A laterally located hypodermal muscle of the embryonic/larval musculature with a transverse orientation. It is an external muscle (Landgraf et al., 2003; Zarin and Labrador, 2019).
Identifier: FBbt:00058305
Parent terms: is a transverse muscle; is a larval external muscle
Child terms with annotated genes: lateral transverse muscle cell (50); segment border muscle (20); mesothoracic lateral transverse muscle (2); metathoracic lateral transverse muscle (2); A1-7 lateral transverse muscle (19); lateral transverse muscle 1 (7); lateral transverse muscle 2 (7); lateral transverse muscle 3 (7); lateral transverse muscle 4 (6)

Genes whose perturbation gives this phenotype (1):
- form3 (formin 3): form3<C265> (larval stage) PMID:40084430; form3<MI08774-GFSTF.2> (larval stage) PMID:40084430

Further genes annotated to more specific terms (50):
Akt, Amph, aop, ap, bocks, cdm, Delta, dnt, Dr, drl, ed, ens, esg, foi, Gel, Git, hoip, htl, if, insc, Khc, klar, kon, l(2)efl, lms,
mas, mid, mir-92b, mTor, mys, N, numb, org-1, Pak, pon, Poxm, pyr, rho, Sdc, Sin3A, Six4, slou, ths, Tig, tin, tub, Ubx, WASp, Whamy, Wnt5
